# interleukin-12 receptor binding

Organism: Gallus gallus
Source: Gene Ontology annotations
Aspect: molecular function
Evidence codes: IBA biological aspect of ancestor; IEA electronic annotation

Binding to an interleukin-12 receptor.

Genes annotated directly (5):
- CRLF2 (cytokine receptor-like factor 2): enables, IBA
- IL12A (interleukin 12A): enables, IEA; IBA
- IL12B (interleukin 12B): enables, IBA
- IL12B2 (interleukin 12 beta 2): enables, IBA
- JAK2 (Janus kinase 2): enables, IEA

Identifier: GO:0005143
Parent terms: is a cytokine receptor binding; is a growth factor receptor binding
